Organism: Homo sapiens
Source: Harmonizome dataset GO Biological Process Annotations
Set type: biological process
Association: gene-biological process associations from curated gene annotations
Measurement: association by literature curation

Genes (34):
- ANAPC1 (anaphase promoting complex subunit 1)
- ANAPC10 (anaphase promoting complex subunit 10)
- ANAPC11 (anaphase promoting complex subunit 11)
- ANAPC2 (anaphase promoting complex subunit 2)
- ANAPC4 (anaphase promoting complex subunit 4)
- ANAPC5 (anaphase promoting complex subunit 5)
- ANAPC7 (anaphase promoting complex subunit 7)
- APC (APC regulator of Wnt signaling pathway)
- ATM (ATM serine/threonine kinase)
- BUB1 (BUB1 mitotic checkpoint serine/threonine kinase)
- BUB1B (BUB1 mitotic checkpoint serine/threonine kinase B)
- BUB3 (BUB3 mitotic checkpoint protein)
- CDC16 (cell division cycle 16)
- CDC20 (cell division cycle 20)
- CDC23 (cell division cycle 23)
- CDC26 (cell division cycle 26)
- CDC27 (cell division cycle 27)
- CENPF (centromere protein F)
- CSNK2A1 (casein kinase 2 alpha 1)
- CSNK2A2 (casein kinase 2 alpha 2)
- KLHL22 (kelch like family member 22)
- MAD1L1 (mitotic arrest deficient 1 like 1)
- MAD2L1 (mitotic arrest deficient 2 like 1)
- MAD2L2 (mitotic arrest deficient 2 like 2)
- PLK1 (polo like kinase 1)
- PSMG2 (proteasome assembly chaperone 2)
- STIL (STIL centriolar assembly protein)
- TEX14 (testis expressed 14, intercellular bridge forming factor)
- TPR (translocated promoter region, nuclear basket protein)
- TTK (TTK protein kinase)
- UBE2C (ubiquitin conjugating enzyme E2 C)
- UBE2D1 (ubiquitin conjugating enzyme E2 D1)
- UBE2E1 (ubiquitin conjugating enzyme E2 E1)
- ZNF207 (zinc finger protein 207)

Gene list: negative regulation of mitotic metaphase/anaphase transition
Any process that stops, prevents, or reduces the frequency, rate or extent of the mitotic metaphase to anaphase transition. (Gene Ontology, GO_0045841)
Link: http://amigo.geneontology.org/amigo/term/GO:0045841
